GO term: pre-mRNA catabolic process
Species: Bos taurus
Database: Gene Ontology annotations
Description: The chemical reactions and pathways resulting in the breakdown of the unspliced pre-mRNA (pre-messenger RNA).
Identifier: GO:1990261
Synonyms: pre-mRNA decay; unspliced RNA decay
Parent terms: is a RNA catabolic process
Aspect: biological process
Evidence codes: ISS sequence or structural similarity

Genes annotated directly (1):
- ZPR1 (ZPR1 zinc finger): involved in, ISS
